Transcription factor: NR2F2 (nuclear receptor subfamily 2 group F member 2)
Species: Homo sapiens
Database: ChEA3 tissue library, breast
Content: genes co-expressed with the factor in samples of this tissue

Co-expressed genes (300):
TBX2, OSR2, UGDH, NECAB1, ZNRF1, GNA14, BCAS3, RDX, HNRNPA0, ZNF512B, JARID2, DSCAM, CACNG4, RP11-178C3.8, RXRA, LYPD6, UCK1, ADCY1, NRCAM, TMEM64, ADAMTS19, SLC25A24, RHOBTB3, SEMA3D, B3GALNT1,
GID8, CIZ1, PLXND1, GUCA2A, HSPD1P11, GFRA1, FZD5, CXXC5, TP53, SMAD6, TLE1, HNRNPUL1, KRT80, DYNLL2, PRPF6, EEIG1, LSM14B, FAM120AOS, DCAF7, SULF2, VAPB, RAB15, FBP1, ULK1, CELSR2,
BCL9, MDK, ATP9A, UBE2V1, PAPSS2, SYTL5, GUCA2B, CLDN9, SPTSSB, PKP4, SOX2, ALDH5A1, ADRM1, NT5C2, CABLES2, CARM1, UPK2, ZIC2, NUAK1, PRRC2B, SPATA2, PPP2R5E, SMAD3, CBFA2T3, YTHDF1,
LYPD1, GATA3, DYNC2I2, CDKN1B, CTCF, BOD1, HCN2, PRICKLE2, VHL, EML1, EPHA7, SET, TRIM37, CRB2, CALCR, PDXK, CUX1, CDH24, ISOC1, RABGAP1, ADRA2C, FUBP3, IRS1, PIAS3, CDT1,
REG4, FIGN, FTSJ3, NPEPL1, RP11-53M11.5, BRD3, RPS6KB1, HOXA10, SKA2, PRRT3, CA8, U2AF1, NCOA3, GLCCI1, TLK2, HMGA2, MAZ, TAF4, GPC3, SYT10, SMIM14, ZNF48, STX16, UPK3B, SOX17,
PABPC4L, PSMD6, APPBP2, CA4, CERS1, HMGCLL1, DIP2C, TOP1, IER5L, DCDC2, LGALS3, STRBP, ANP32B, NMD3, PRMT6, EPS15L1, NRARP, MSX1, ABCA2, ZSWIM5, CDC42BPB, HNRNPK, CERS2, RNF223, PPM1D,
VEZF1, CBX1, LPCAT1, RAE1, ZBTB12, USP32, ZMYND11, DIDO1, KIF22, SDK1, HEATR6, NELFCD, SYTL2, BCL9L, HIPK1, RP11-434C1.4, SLC9A2, TOP2B, GDF1, RTL8B, SAE1, HNRNPA3, ITM2C, LATS2, WDR5,
DOLPP1, MSX2, WWOX, PPDPF, GRB2, RAD23B, PLEKHA7, DAPK1, LMNB1, HMGN1, CABCOCO1, PFDN4, GPER1, HMCN1, ODF2, FAM171B, MGAT3, SEPHS2, STAU1, RP11-269G24.7, MED22, TCFL5, IREB2, RP11-382A20.3, MRGBP,
EN2, AC240274.1, PRR11, KHDRBS1, FAM217B, LLGL2, SEPHS1, F8A1, SYNCRIP, ID4, NBPF1, GALNT4, RAB22A, METRNL, SHROOM2, FOXA1, PCBP2, MYH10, E2F6, RP11-1134I14.4, RP11-719K4.3, PPP6C, FAM171A2, TANC2, RAVER1,
ADNP, GNAS, PRRX2, OR2AF1P, TSTD2, HNRNPA1, LMBR1, RNF32, TNNC1, MORF4L1, HNRNPH2, H2AX, TM7SF2, TCHH, BRIP1, SMARCD2, PUDP, SPIN1, DDX19B, HNRNPL, RPS26P49, PACS1, PIEZO1, ARSL, POU3F3,
BMP7, VSIG10, ZC3H4, KRT18, TSPYL4, SUMO3, PTPN1, GREB1, IRF2BPL, RP13-379L11.3, SRSF1, TBL1X, CAMSAP1, DCLRE1B, TIMELESS, SH3BP5, AMIGO1, ZNF687, SLC7A2, NCAPG2, MB21D2, C6orf120, ZNF217, OR7E14P, UBFD1,
RBM8A, HNRNPM, AP4B1, GET4, DNAAF5, CNNM3, INTS2, TMEM150C, MAPKAP1, GMEB2, GPR37L1, TMED8, EEF1A2, CAPN9, SUPT4H1, TRPC6, SHH, NINL, PSMC5, ANKRD35, PPP1R13B, CCDC170, NET1, USP22, PIERCE1
